Organism: Homo sapiens
Source: Enrichr library PFOCR Pathways 2023
Set type: genes read from a pathway figure of a published paper
Resource: https://pfocr.wikipathways.org/

Genes (25):
- AKT3 (AKT serine/threonine kinase 3)
- AOX1 (aldehyde oxidase 1)
- BCL2 (BCL2 apoptosis regulator)
- BCL2L1 (BCL2 like 1)
- CCND1 (cyclin D1)
- CISH (cytokine inducible SH2 containing protein)
- CREBBP (CREB binding lysine acetyltransferase)
- FHL1 (four and a half LIM domains 1)
- GFAP (glial fibrillary acidic protein)
- GRB2 (growth factor receptor bound protein 2)
- HRAS (HRas proto-oncogene, GTPase)
- IRF9 (interferon regulatory factor 9)
- JAK1 (Janus kinase 1)
- MCL1 (MCL1 apoptosis regulator, BCL2 family member)
- MTOR (mechanistic target of rapamycin kinase)
- MYC (MYC proto-oncogene, bHLH transcription factor)
- PIM1 (Pim-1 proto-oncogene, serine/threonine kinase)
- PTPN2 (protein tyrosine phosphatase non-receptor type 2)
- PTPN6 (protein tyrosine phosphatase non-receptor type 6)
- RAF1 (Raf-1 proto-oncogene, serine/threonine kinase)
- SOCS2 (suppressor of cytokine signaling 2)
- SOS1 (SOS Ras/Rac guanine nucleotide exchange factor 1)
- STAM2 (signal transducing adaptor molecule 2)
- STAT1 (signal transducer and activator of transcription 1)
- STAT4 (signal transducer and activator of transcription 4)

Gene list: PMC6305104 F2
Study: PMC6305104
